GO term: cAMP catabolic process
Species: Schizosaccharomyces pombe
Database: Gene Ontology annotations
Description: The chemical reactions and pathways resulting in the breakdown of the nucleotide cAMP (cyclic AMP, adenosine 3',5'-cyclophosphate).
Identifier: GO:0006198
Synonyms: 3',5' cAMP catabolic process; 3',5' cAMP catabolism; 3',5'-cAMP catabolic process; 3',5'-cAMP catabolism; adenosine 3',5'-cyclophosphate catabolic process; adenosine 3',5'-cyclophosphate catabolism
Parent terms: is a purine ribonucleotide catabolic process; is a cyclic nucleotide catabolic process; is a cAMP metabolic process
Aspect: biological process
Evidence codes: IEA electronic annotation; ISM sequence model

Genes annotated directly (1):
- cgs2 (dual-specifity cAMP/cGMP phosphodiesterase Cgs2): involved in, IEA; ISM
